Gene set: tctn2
Organism: Homo sapiens
Source: Harmonizome dataset GeneRIF Biological Term Annotations
Set type: biological term
Association: gene-biological term associations from literature-supported statements describing functions of genes
Measurement: association by literature curation
tectonic family member 2. This gene encodes a type I membrane protein that belongs to the tectonic family. Studies in mice suggest that this protein may be involved in hedgehog signaling, and essential for ciliogenesis. Mutations in this gene are associated with Meckel syndrome type 8. Alternatively spliced transcript variants encoding different isoforms have been found for this gene. [provided by RefSeq, Oct 2011] (NCBI Entrez Gene Database, 79867)

Genes (2):
- TCTN2 (tectonic family member 2)
- ATXN10 (ataxin 10)
